Organism: Homo sapiens
Source: Enrichr library Enrichr Users Contributed Lists 2020
Set type: gene lists contributed by users
Resource: https://maayanlab.cloud/Enrichr

Genes (461):
AACS, AAGAB, ABCA1, ABCA6, ADAM19, ADAMTS5, ADGRF4, ADGRV1, ADH1A, ADH1B, ADH1C, AEBP2, AGAP3, AGBL2, AGK, ALDH6A1, ALDH7A1, ALK, APEH, ARCN1, ARFGEF3, ARHGAP18, ARHGAP33, ARHGAP5, ARHGEF10L,
ARID5B, ATP8B4, B4GALT3, B4GALT7, BAZ2A, BCL6, BCS1L, BDP1, BLM, BMP7, BMPR2, BNIP1, BRPF1, C2CD5, CA14, CAMTA1, CAPN1, CBLL1, CBLL2, CCDC66, CCL19, CD164L2, CD19, CDC14B, CDC14C,
CDCA7L, CDHR3, CDK5RAP2, CDON, CDS1, CENPE, CEP78, CEP97, CHCHD2, CHCHD2P9, CHD3, CHRNE, CIART, CIT, CIZ1, CKB, CLCC1, CMTM4, CNTN4, COL14A1, COL28A1, COL6A6, CPNE6, CRACR2A, CRIM1,
CROT, CRTC2, CRYBG2, CRYBG3, CRYGN, CTBS, CTNNAL1, CTSS, CUL7, CYP1A2, CYP2D6, CYP2D7, DAAM2, DCAF1, DCAF5, DDB1, DISP3, DLG5, DNAH12, DNAJC11, DOCK6, DSG1, DSP, DSTYK, DYRK1A,
EBF3, EEPD1, EFNB3, EIF2AK3, EIF4B, EIF4E3, EMC9, ENOX1, EP300, ERCC8, ESYT1, ESYT2, EXT2, EXTL3, EYA2, FAM124A, FAM217A, FAT4, FBXO38, FBXO41, FEM1C, FGF11, FKBP4, FMNL2, FNDC7,
FTSJ1, GALNT2, GATA3, GFAP, GLRA1, GMFG, GNPDA1, GP5, GPAA1, GRAMD1B, GRAP2, GRHL2, GRIK3, GRIN2A, GRIN2B, GRM7, GSPT1, HACD2, HCN1, HCN3, HDAC5, HDGFL1, HDGFL2, HEATR6, HOXD10,
HPSE, HSPG2, IDE, IGFBP6, IL4R, IMPDH2, IMPG1, INO80, INPP5K, IPO4, IRF8, ISLR, ISLR2, ISYNA1, ITGA5, ITGB8, JADE3, JAKMIP2, JMY, JUP, KAT6A, KCNA10, KIF1B, KIF22, KIR2DL1,
KIR2DL2, KIR2DL3, KIR2DL4, KIR2DL5A, KIR2DL5B, KIR2DP1, KIR2DS1, KIR2DS2, KIR2DS3, KIR2DS4, KIR2DS5, KIR3DL1, KIR3DL2, KIR3DL3, KIR3DP1, KIR3DS1, KLF7, KLF8, KLHL29, KLK14, KLK4, KMT2B, KMT2C, KNTC1, KPNA6,
KRT12, KRT72, KRT8, LACTB, LAMA2, LCORL, LCT, LDB3, LEKR1, LHCGR, LINGO1, LOXHD1, LRP1, LRP8, LRRC39, LRRC41, MACC1, MAN2A2, MAN2B1, MAP3K15, MAP3K21, MAP3K7, MAPKAP1, MCTP2, MDGA1,
MED13L, MID2, MLLT3, MOB1B, MS4A1, MSTN, MYBL2, MYH3, MYH8, MYO9B, MYOG, NAP1L5, NCF2, NDST1, NDUFS2, NEB, NFAM1, NFKB2, NID1, NID2, NINL, NIPBL, NISCH, NLGN2, NME6,
NMRK1, NMT2, NOA1, NOTCH1, NPAT, NPC1, NPHP3, NR1H3, NRXN1, NSD3, NSMCE4A, NUDT3, NWD1, OGDH, OGFRL1, OPRD1, OPTC, OPTN, OR4Q3, OR52E2, ORC1, OSER1, OTUD4, OTUD7B, OXT,
PAPOLB, PAPPA2, PARD3, PARP11, PATJ, PCLO, PDE6A, PDZD8, PEX6, PFKFB1, PI4K2B, PIK3R2, PIP5KL1, PITPNM2, PKD2L1, PKNOX1, PKP2, PKP4, PLEKHG6, PLEKHH1, PLOD3, PLS1, PLXNA4, PNPLA6, PPP2R5E,
PRAG1, PREX1, PRICKLE2, PRIMPOL, PRMT7, PROX1, PROX2, PRPF18, PRPF8, PRSS53, PRX, PSMB6, PTPN23, PTPN3, PTPRB, PTPRQ, PUM3, PYCR2, PYGM, RAB17, RABGAP1, RAD51AP2, RAN, RANBP6, RAPGEF2,
RAPGEF4, RASA2, RASGRF2, RBM15B, RBMS1, RC3H2, RCL1, RCN2, RGS9, RHAG, RHCE, RHD, RIN2, RNF111, ROBO3, ROCK1, RRP9, RUBCN, S1PR5, SAMD10, SAMD4B, SCAF8, SCARF2, SCN4A, SCN5A,
SDR16C5, SDR9C7, SEC31A, SEC31B, SEC63, SERPINA1, SIRT1, SLAIN2, SLC12A2, SLC13A2, SLC17A7, SLC22A2, SLC24A4, SLC25A33, SLC26A5, SLC37A3, SLC44A2, SLC5A6, SLIT1, SMARCB1, SMARCC1, SMG5, SNAPC5, SNCAIP, SOAT2,
SORCS1, SORCS3, SOS1, SOSTDC1, SP4, SPG11, SPG7, SPOUT1, SPTA1, SRRM1, SRRM4, SSR3, ST6GAL2, STAT3, STMN1, SUCO, SYMPK, TAOK2, TARS2, TCAF1, TCOF1, TCP1, TESK1, TESPA1, TF,
TFCP2, TMEM117, TMEM33, TMEM63A, TMTC3, TNRC18, TNRC6C, TNS3, TOP3A, TRAIP, TRANK1, TREM2, TRHDE, TTBK1, TTC6, TTC7B, TTLL3, TTN, TUBB1, TUBD1, TXLNB, TXNDC2, UBP1, ULBP1, ULBP2,
ULBP3, UQCRC1, USP18, USP22, USP25, USP31, USP41P, USP54, VAC14, VPS45, VWC2L, WDR3, WDR76, WNK1, XDH, XRN1, YLPM1, ZBTB2, ZC3H18, ZFR2, ZKSCAN7, ZNF277, ZNF318, ZNF354C, ZNF473,
ZNF516, ZNF574, ZNF76, ZNF771, ZNF787, ZNF831, ZNF852, ZSCAN5A, ZSCAN5B, ZSCAN5C, ZSCAN5DP

Gene list: Adsomaticgene
